Organism: Homo sapiens
Source: Harmonizome dataset HPO Gene-Disease Associations
Set type: phenotype
Association: gene-phenotype associations by mapping disease genes to disease phenotypes
Measurement: association by data aggregation

Genes (385):
A2ML1, ABCC9, ABCD3, ABCD4, ACTB, ACTG1, ACTG2, ADAMTS2, AHDC1, ALG1, AMER1, ANK1, ANKRD11, ANTXR1, ARID1B, ARVCF, ARX, ASNS, ASXL1, ATP7A, ATR, ATRIP, ATRX, AXIN2, B3GALT6,
B3GAT3, B3GLCT, B9D1, B9D2, BANF1, BAZ1B, BDNF, BLM, BMP4, BMPER, BPNT2, BRAF, BRCA2, BRIP1, BUB1, BUB1B, BUB3, C12orf57, CANT1, CASK, CC2D2A, CCBE1, CCDC22, CD96, CDC6,
CDT1, CEP152, CEP290, CEP57, CHD7, CHL1, CHN1, CHRNA1, CHRND, CHRNE, CHRNG, CHST14, CHUK, CILK1, CLCF1, CLIP2, CNTN4, COL10A1, COL11A1, COL11A2, COL1A1, COL1A2, COL2A1, COL3A1, COMT,
COX7B, CPAP, CRBN, CREBBP, CRLF1, CTDP1, CTNND2, CTSK, CYP1B1, D2HGDH, DCHS1, DDR2, DHCR24, DHCR7, DHODH, DIS3L2, DNA2, DNMT3B, DOCK6, DOK7, DPAGT1, DPM1, DPM2, DYNC2H1, DYNC2I1,
DYNC2I2, ECEL1, EDA, EDARADD, EDN1, EFEMP2, EFTUD2, EIF4A3, ELN, EMG1, EP300, EPG5, ERBB3, ERCC1, ERCC2, ERCC4, ERCC5, ERCC6, ESCO2, EXT1, EYA1, EZH2, FAM20C, FANCA, FANCB,
FANCC, FANCD2, FANCE, FANCF, FANCG, FANCI, FANCL, FANCM, FAT4, FBN1, FBN2, FGF10, FGF20, FGF3, FGFR1, FGFR2, FGFR3, FIG4, FLII, FLNA, FLNB, FLVCR2, FNBP4, FOXC1, FOXE1,
GBA1, GHR, GJA1, GLE1, GLI3, GNAI3, GNPAT, GP1BB, GPC6, GSC, GTF2I, GTF2IRD1, H19, HBA1, HBA2, HCCS, HDAC6, HDAC8, HDAC9, HIRA, HMGA2, HOXB1, HRAS, HSD17B4, HSPG2,
HYLS1, IDUA, IFT43, IFT80, IGBP1, IGF1, IRF6, ITGA8, KAT6B, KCNJ2, KDM5C, KIF7, KLHL41, KRAS, LBR, LEMD3, LETM1, LIFR, LIG4, LIMK1, LMNA, LRP4, LRP5, LTBP3, LTBP4,
MAFB, MBD5, MECP2, MED12, MKS1, MMP2, MSX1, MYCN, MYH3, MYH8, NAA10, NALCN, NBN, NECTIN1, NELFA, NFIX, NHEJ1, NIPBL, NOTCH2, NRAS, NSD1, NSD2, NSDHL, NSUN2, OCLN,
OCRL, OFD1, ORC1, ORC4, ORC6, OTX2, PALB2, PAX1, PAX6, PAX9, PCNT, PEPD, PEX1, PEX10, PEX11B, PEX12, PEX13, PEX14, PEX16, PEX19, PEX2, PEX26, PEX3, PEX5, PEX6,
PEX7, PGM1, PHGDH, PIEZO2, PIGA, PIGN, PIK3R1, PITX2, PKHD1, PLA2G6, PLCB4, POLD1, POLR1C, POLR1D, POMGNT1, PQBP1, PREPL, PRRX1, PSAT1, PTDSS1, PTEN, PTF1A, PTH1R, PTPN11, PUS1,
RAB18, RAB23, RAB3GAP1, RAB3GAP2, RAB40AL, RAD21, RAD51C, RAF1, RAI1, RAPSN, RARB, RB1, RBBP8, RBM10, RBM8A, RECQL4, RET, RFC2, RIPK4, RIT1, RMRP, RNU4ATAC, ROR2, RPGRIP1, RPGRIP1L,
RPL5, RPS19, RUNX2, SATB2, SC5D, SCN4A, SEMA3E, SEMA5A, SERPINH1, SETBP1, SETD5, SF3B4, SH2B1, SH3PXD2B, SHOX, SIM1, SIX1, SIX5, SIX6, SKI, SLC25A19, SLC26A2, SLC2A10, SLC35A3, SLC3A1,
SLCO5A1, SLX4, SMC1A, SMC3, SMOC1, SOS1, SOX9, SP7, SPEG, SPRED1, STAC3, STRA6, SULF1, TBC1D20, TBCE, TBL2, TBX1, TBX15, TBX4, TCOF1, TCTN2, TCTN3, TFAP2A, TGFA, TGFB2,
TGFBR1, TGFBR2, TMCO1, TMEM216, TMEM231, TMEM67, TMEM70, TNNI2, TNNT3, TP63, TPM2, TRIP11, TRPS1, UBA1, UBB, UBE3B, UFD1, UPF3B, VPS13B, VPS33B, WASHC5, WDPCP, WDR35, WNT10A, WNT3,
WNT5A, WNT7A, WT1, YARS2, ZBTB18, ZBTB24, ZC4H2, ZDHHC9, ZMPSTE24, ZNF335

Set: aplasia/hypoplasia of the mandible
Absence or underdevelopment of the mandible. (Human Phenotype Ontology, HP_0009118)
Link: http://compbio.charite.de/hpoweb/showterm?id=HP:0009118
